# increased keratinocyte apoptosis

Organism: Mus musculus (genes given as human orthologs)
Source: Harmonizome dataset MPO Gene-Phenotype Associations
Set type: phenotype
Association: gene-phenotype associations from phenotyping studies of knockout mice
Measurement: association by various assays depending on phenotype

increase in the number of keratinocytes undergoing programmed cell death (Mammalian Phenotype Ontology, MP_0009580)

Genes (7):
- SHARPIN (SHANK associated RH domain interactor)
- CEBPB (CCAAT enhancer binding protein beta)
- PKP3 (plakophilin 3)
- KLF10 (KLF transcription factor 10)
- IKBKG (inhibitor of nuclear factor kappa B kinase regulatory subunit gamma)
- ESR2 (estrogen receptor 2)
- PPARD (peroxisome proliferator activated receptor delta)

Link: http://www.informatics.jax.org/searches/Phat.cgi?id=MP:0009580
